Organism: Homo sapiens
Source: miEAA, GO Annotations indirect mature

microRNAs (77):
hsa-miR-127-5p hsa-miR-655-3p hsa-miR-3188 hsa-miR-3120-3p hsa-miR-500b-3p hsa-miR-3613-3p hsa-miR-4664-5p hsa-miR-3924 hsa-miR-4666a-3p hsa-miR-2277-3p hsa-miR-29b-2-5p hsa-miR-382-5p hsa-miR-6819-5p hsa-miR-4748 hsa-miR-338-5p hsa-miR-3978 hsa-miR-26a-5p hsa-miR-670-3p hsa-miR-1297 hsa-miR-6737-5p hsa-miR-6812-5p hsa-miR-4462 hsa-miR-6884-5p hsa-miR-573 hsa-miR-4464
hsa-miR-6881-3p hsa-miR-4670-3p hsa-miR-6509-5p hsa-miR-938 hsa-miR-7850-5p hsa-miR-6769a-5p hsa-miR-2467-5p hsa-miR-6747-5p hsa-miR-3174 hsa-miR-380-3p hsa-miR-4456 hsa-miR-329-5p hsa-miR-6780a-3p hsa-miR-633 hsa-miR-92a-2-5p hsa-miR-4495 hsa-miR-411-3p hsa-miR-921 hsa-miR-3121-3p hsa-miR-4316 hsa-miR-5087 hsa-miR-365b-3p hsa-miR-544a hsa-miR-6886-3p hsa-miR-3616-5p
hsa-miR-6769b-5p hsa-miR-485-5p hsa-miR-877-3p hsa-miR-126-3p hsa-miR-541-3p hsa-miR-3975 hsa-miR-6742-5p hsa-miR-520d-5p hsa-miR-26b-5p hsa-miR-374c-5p hsa-miR-125b-5p hsa-miR-4651 hsa-miR-302f hsa-miR-3140-3p hsa-miR-7111-3p hsa-miR-608 hsa-miR-524-5p hsa-miR-548c-3p hsa-miR-342-5p hsa-miR-379-3p hsa-miR-1238-3p hsa-miR-660-5p hsa-miR-5697 hsa-miR-4465 hsa-miR-365a-3p
hsa-miR-654-5p hsa-miR-3662

microRNA set: regulation of urine volume (GO:0035809)
